alditol:NADP+ 1-oxidoreductase activity (GO:0004032)
Mus musculus, miEAA, GO Annotations indirect mature

microRNAs (10):
- mmu-miR-139-5p
- mmu-miR-142a-3p
- mmu-miR-188-5p
- mmu-miR-3471
- mmu-miR-3961
- mmu-miR-3968
- mmu-miR-448-5p
- mmu-miR-5112
- mmu-miR-582-3p
- mmu-miR-694
